Kinase: TAOK1 (TAO kinase 1)
Organism: Homo sapiens
Source: KEA3, prePPI library
Content: binding partners predicted by PrePPI

Interacting proteins (310):
AAK1, ABL1, ACVR1, ACVR1B, ACVR1C, ACVR2A, AKT1, AKT2, AKT3, ANKIB1, ANKRD12, ANKRD13A, ARAF, AURKA, AURKC, BMP2K, BMPR1A, BMPR2, BRAF, BRSK2, C8orf33, CAMK1D, CAMK2D, CAMKK2, CAMKV,
CAPRIN1, CCNB1, CCND3, CCNT1, CDC42BPA, CDC42BPB, CDK10, CDK11A, CDK11B, CDK12, CDK13, CDK14, CDK16, CDK17, CDK18, CDK19, CDK5, CDK6, CDK7, CDK8, CDK9, CDKL1, CDKL3, CDKL5, CERT1,
CHEK1, CHUK, CILK1, CIT, CLK1, CLK2, CLK3, CLK4, CREB1, CSK, CSNK1A1, CSNK1D, CSNK1E, CSNK1G1, CSNK1G2, CSNK1G3, CSNK2A1, CSNK2A3, CTR9, DAPK3, DCLK2, DDR2, DSTYK, DYNC1I1, DYRK1A,
DYRK1B, DYRK2, EGFR, EIF2AK2, EML4, EP300, EPHA4, ERN1, ERN2, ESYT2, FER, FES, FGFR1, FGFR2, FGFR3, FYN, GEMIN7, GRK1, GRK3, GRK4, GRK5, GRK6, GSK3B, HECTD1, HIPK1,
HIPK2, HIPK3, HIPK4, IBTK, IKBKB, IRAK1, IRAK4, JAK1, JAK2, KALRN, KIDINS220, KRCC1, LARP4, LATS1, LATS2, LMTK2, LRRK1, LRRK2, LYST, MACF1, MADD, MAP2K1, MAP2K3, MAP2K4, MAP2K5,
MAP2K6, MAP2K7, MAP3K1, MAP3K10, MAP3K13, MAP3K14, MAP3K19, MAP3K2, MAP3K20, MAP3K3, MAP3K4, MAP3K5, MAP3K6, MAP3K7, MAP3K8, MAP4K1, MAP4K2, MAP4K3, MAP4K4, MAP4K5, MAPK1, MAPK4, MAPK6, MAPK8, MAPK9,
MAPKAPK5, MARK1, MARK2, MARK3, MAST1, MAST2, MAST3, MAST4, MATK, MELK, MIB1, MINK1, MKNK1, MOS, MTMR9, NEK1, NEK11, NEK4, NEK6, NEK7, NEK8, NEK9, NLK, NTRK1, NUAK1,
NUFIP2, OCIAD1, OXSR1, PAK1, PAK2, PAK3, PAK4, PAK5, PAK6, PCNX1, PDGFRA, PDGFRB, PDPK1, PDPK2P, PHACTR3, PHIP, PHKG1, PHKG2, PIK3C2A, PIK3CA, PIK3CB, PIK3R4, PKN2, PLK2, PLK3,
PNCK, POMK, PPFIA1, PPP1R12A, PRKAA1, PRKAA2, PRKACB, PRKACG, PRKAR2A, PRKAR2B, PRKCA, PRKCD, PRKCE, PRKCH, PRKCI, PRKCQ, PRKCZ, PRKD3, PRKG2, PRKX, PRP4K, PRRC2C, PSKH1, PTPN11, PXK,
RAF1, RBL2, REPS1, RIOK3, RIPK1, RIPK2, ROCK1, ROCK2, RPS6KA2, RPS6KA3, RPS6KA4, RPS6KA6, RPS6KB1, RPS6KC1, RPS6KL1, RSF1, RSRC1, RYK, SCYL1, SCYL2, SCYL3, SECISBP2L, SIK3, SLK, SNRK,
SNW1, SPOPL, SRBD1, SRPK1, SRPK2, STK10, STK11, STK16, STK17B, STK24, STK25, STK26, STK3, STK32A, STK32C, STK33, STK35, STK36, STK38, STK38L, STK4, STK40, STRADA, STRADB, SYK,
TAOK1, TAOK2, TAOK3, TBCK, TGFBR1, TGFBR2, TLK1, TLK2, TNIK, TNKS, TNKS2, TOR1AIP1, TRIO, TSSK2, TSSK3, TTBK1, TTBK2, UACA, UBN2, UHMK1, ULK2, ULK3, USP34, USP7, VPS8,
VRK1, VRK2, WAC, WDR11, WEE1, WNK1, WT1, YES1, YWHAB, ZMYND8
